# procollagen-proline dioxygenase activity (GO:0019798)

Organism: Caenorhabditis elegans
Source: WormEnrichr library Coexpression Predicted GO Molecular Function 2018
Set type: genes predicted for the term from their co-expression with genes already linked to it

Genes (110):
rol-3, AC3.5, pan-1, osg-1, gly-8, dpy-11, moe-3, inx-16, T12E12.6, inx-12, T10H10.2, bus-8, nhx-8, acn-1, agxt-1, vglu-2, inx-15, R03E9.2, F43B10.1, lipl-6, alh-3, haf-4, srf-3, pat-4, haf-9,
eat-17, zipt-13, atgp-1, tsp-14, C14H10.3, cdf-2, bus-4, F13D11.4, lin-17, tba-4, dep-1, tmc-2, lrp-1, gon-1, C14B9.2, let-268, sdha-1, unc-68, ugt-65, pdi-2, ptc-3, lgc-27, fut-8, egl-15, peb-1,
Y71G12B.17, pfn-3, strm-1, suro-1, blmp-1, C33F10.12, bli-3, nstp-3, acox-1.6, bre-1, T06A4.1, sulp-3, cyn-6, mboa-1, Y73E7A.8, inx-5, Y39G8C.2, chw-1, F54D1.6, F35H10.10, F11E6.8, W09D10.5, uggt-1, zmp-2, grh-1,
hsp-3, inx-13, cpt-4, mlt-11, crt-1, dnj-7, calu-1, lin-42, eps-8, pat-6, T06A4.3, hex-2, madd-2, nhl-1, unc-82, K02G10.5, Y18H1A.9, gly-5, T04B8.5, unc-53, dapk-1, C05C8.7, acox-1.2, Y39G8B.1, nhx-9,
nas-37, myrf-1, grd-2, F49E10.2, hsd-3, rrc-1, C38H2.2, set-30, F26A10.2, F47B7.2
